GO term: excitatory postsynaptic potential
Species: Homo sapiens
Database: Gene Ontology annotations
Description: A process that leads to a temporary increase in postsynaptic potential due to the flow of positively charged ions into the postsynaptic cell. The flow of ions that causes an EPSP is an excitatory postsynaptic current (EPSC) and makes it easier for the neuron to fire an action potential.
Identifier: GO:0060079
Synonyms: regulation of excitatory post-synaptic membrane potential
Parent terms: is a regulation of postsynaptic membrane potential; part of chemical synaptic transmission, postsynaptic
Child terms with annotated genes: evoked excitatory postsynaptic potential (1)
Aspect: biological process
Evidence codes: IBA biological aspect of ancestor; IDA direct assay; IEA electronic annotation; ISS sequence or structural similarity; NAS non-traceable author statement

Genes annotated directly (11):
- CHRNA7 (cholinergic receptor nicotinic alpha 7 subunit): involved in, IDA PMID:21718690
- NPAS4 (neuronal PAS domain protein 4): involved in, ISS; IEA
- ARRB2 (arrestin beta 2): involved in, NAS PMID:21711983
- MET (MET proto-oncogene, receptor tyrosine kinase): involved in, ISS (occurs in medium spiny neuron)
- DRD2 (dopamine receptor D2): involved in, NAS PMID:21711983
- AKT1 (AKT serine/threonine kinase 1): involved in, NAS PMID:21711983
- NPFF (neuropeptide FF-amide peptide precursor): involved in, IBA; IEA
- LRRK2 (leucine rich repeat kinase 2): involved in, ISS (occurs in striatum neuron); IEA
- GSK3A (glycogen synthase kinase 3 alpha): involved in, NAS PMID:21711983
- GSK3B (glycogen synthase kinase 3 beta): involved in, NAS PMID:21711983
- RAB3GAP1 (RAB3 GTPase activating protein catalytic subunit 1): involved in, ISS (occurs in CA3 field of hippocampus)

Genes annotated directly: involved in, IEA (34):
P2RX4, CHRFAM7A, CHRNA6, HCRT, CHRNB2, CHRNG, CHRNE, TRPV1, P2RX5, CHRNA2, CHRNA4, CHRNA9, CHRNB1, CHRNA10, CHRNA1, P2RX6, SLC17A7, CHRNB3, CHRNA5, GLRA3, CHRNB4, GLRA2, GLRA1, P2RX7, ADORA1,
P2RX3, SLC1A7, GRIK2, P2RX1, GLRB, P2RX2, SLC29A1, ADORA2A, CHRND

Genes annotated directly: involved in, IBA (4):
- GRIN2C (glutamate ionotropic receptor NMDA type subunit 2C)
- GRIN2D (glutamate ionotropic receptor NMDA type subunit 2D)
- GRIN2A (glutamate ionotropic receptor NMDA type subunit 2A)
- GRIN2B (glutamate ionotropic receptor NMDA type subunit 2B)

Genes annotated directly: involved in, ISS (5):
- CHRNA3 (cholinergic receptor nicotinic alpha 3 subunit)
- GRID2 (glutamate ionotropic receptor delta type subunit 2)
- GRIN1 (glutamate ionotropic receptor NMDA type subunit 1)
- MEF2C (myocyte enhancer factor 2C)
- MPP2 (MAGUK p55 scaffold protein 2)

Complexes and other annotated entities (21):
- NMDA receptor complex, GluN1-GluN2C: involved in, IEA
- Neuronal nicotinic acetylcholine receptor complex, alpha9: involved in, IEA
- Neuronal nicotinic acetylcholine receptor complex, 3xalpha4-2xbeta2: involved in, IEA
- NMDA receptor complex, GluN1-GluN2D: involved in, IEA
- Neuronal nicotinic acetylcholine receptor complex, alpha3-beta4: involved in, IEA
- Neuronal nicotinic acetylcholine receptor complex, alpha6-beta4: involved in, IEA
- Muscle-type nicotinic acetylcholine receptor complex, alpha1-beta1-delta-gamma: involved in, IEA
- Neuronal nicotinic acetylcholine receptor complex, alpha9-alpha10: involved in, IEA
- Neuronal nicotinic acetylcholine receptor complex, alpha3-beta2: involved in, IEA
- Muscle-type nicotinic acetylcholine receptor complex, alpha1-beta1-delta-epsilon: involved in, IEA
- Neuronal nicotinic acetylcholine receptor complex, alpha3-alpha5-beta4: involved in, IEA
- Neuronal nicotinic acetylcholine receptor complex, alpha3-alpha5-beta2: involved in, IEA
- Neuronal nicotinic acetylcholine receptor complex, alpha2-beta4: involved in, IEA
- NMDA receptor complex, GluN1-GluN2A-GluN2B: involved in, IEA
- Neuronal nicotinic acetylcholine receptor complex, alpha7: involved in, IEA
- Neuronal nicotinic acetylcholine receptor complex, alpha7-beta2: involved in, IEA
- Neuronal nicotinic acetylcholine receptor complex, alpha4-beta4: involved in, IEA
- Neuronal nicotinic acetylcholine receptor complex, 2xalpha4-3xbeta2: involved in, IEA
- NMDA receptor complex, GluN1-GluN2B: involved in, IEA
- Neuronal nicotinic acetylcholine receptor complex, alpha2-beta2: involved in, IEA
- Glycine receptor complex, GLRA1-GLRB: involved in, IEA

Further genes annotated to more specific terms (1):
BEGAIN
